Organism: Mus musculus
Source: Mouse Genome Informatics, Mammalian Phenotype annotations of single-gene genotypes

Genes whose perturbation gives this phenotype (45):
- Adcy3 (adenylate cyclase 3): Adcy3<tm1Drs>/Adcy3<tm1Drs> PMID:26868444
- Baiap2 (brain-specific angiogenesis inhibitor 1-associated protein 2): Baiap2<Gt(XG757)Byg>/Baiap2<Gt(XG757)Byg> PMID:19193906
- Camk2b (calcium/calmodulin-dependent protein kinase II, beta): Camk2b<tm1.1Ics>/Camk2b<tm1.1Ics> PMID:25127391
- Carf (calcium response factor): Carf<tm1.1Aew>/Carf<tm1.1Aew> PMID:20519520
- Csk (c-src tyrosine kinase): Csk<tm1Sor>/Csk<+> PMID:22348736
- Csmd3 (CUB and Sushi multiple domains 3): Csmd3<em1Yawa>/Csmd3<em1Yawa> PMID:35245678
- Ehmt1 (euchromatic histone methyltransferase 1): Ehmt1<tm1Yshk>/Ehmt1<+> PMID:23175442
- Fmr1 (fragile X messenger ribonucleoprotein 1): Fmr1<tm1Cgr>/Fmr1<tm1Cgr> PMID:21215802
- Fzr1 (fizzy and cell division cycle 20 related 1): Fzr1<tm1.1Mama>/Fzr1<+> PMID:18552834
- Gabbr1 (gamma-aminobutyric acid type B receptor subunit 1): Gabbr1<tm3Bet>/Gabbr1<tm3Bet> PMID:16701209
- Gal (galanin and GMAP prepropeptide): Gal<tm1Wyn>/Gal<tm1Wyn> PMID:12559120
- Git1 (GIT ArfGAP 1): Git1<Gt(FHCRC-GT-S10-12C1)Sor>/Git1<Gt(FHCRC-GT-S10-12C1)Sor> PMID:21499268
- Gria4 (glutamate receptor, ionotropic, AMPA4 (alpha 4)): Gria4<tm1.1Mony>/Gria4<tm1.1Mony> PMID:17296559
- Hfe (homeostatic iron regulator): Hfe<tm2Sly>/Hfe<tm2Sly> PMID:24439478
- Il6 (interleukin 6): Il6<tm1Kopf>/Il6<tm1Kopf> PMID:19378383
- Itm2b (integral membrane protein 2B): Itm2b<tm1.1Ldad>/Itm2b<+> PMID:21098268; Itm2b<tm2.1Ldad>/Itm2b<+> PMID:21098268
- Kmt2d (lysine (K)-specific methyltransferase 2D): Kmt2d<Gt(RRT024)Byg>/Kmt2d<+> PMID:25273096
- Lzts1 (leucine zipper, putative tumor suppressor 1): Lzts1<tm1Kso>/Lzts1<tm1Kso> PMID:26490870
- Mapt (microtubule-associated protein tau): Mapt<tm1(Mecp2)Jae>/Mapt<tm1(Mecp2)Jae> PMID:22378884
- Ngf (nerve growth factor): Ngf<tm1Gne>/Ngf<+> PMID:31685654
- Nhlrc1 (NHL repeat containing 1): Nhlrc1<tm1.2Geno>/Nhlrc1<tm1.2Geno> PMID:22186026
- Npc1 (NPC intracellular cholesterol transporter 1): Npc1<m1N>/Npc1<m1N> PMID:22869680; Npc1<tm1Tacf>/Npc1<tm1Tacf> PMID:28167839
- Nsmf (NMDA receptor synaptonuclear signaling and neuronal migration factor): Nsmf<tm1.2Mrkr>/Nsmf<tm1.2Mrkr> PMID:26977770
- Pde4b (phosphodiesterase 4B, cAMP specific): Pde4b<enu1H>/Pde4b<enu1H> PMID:26272049
- Phf6 (PHD finger protein 6): Phf6<em1Azbi>/Y PMID:30403997
- Prickle1 (prickle planar cell polarity protein 1): Prickle1<em1Yzou>/Prickle1<em1Yzou> PMID:34597683
- Prrt1 (proline-rich transmembrane protein 1): Prrt1<tm1(KOMP)Vlcg>/Prrt1<tm1(KOMP)Vlcg> PMID:29490264
- Rbfox3 (RNA binding protein, fox-1 homolog (C. elegans) 3): Rbfox3<tm1a(EUCOMM)Hmgu>/Rbfox3<tm1a(EUCOMM)Hmgu> PMID:27701470
- Rogdi (rogdi homolog): Rogdi<tm1.2Ics>/Rogdi<tm1.2Ics> PMID:38172607
- Shank3 (SH3 and multiple ankyrin repeat domains 3): Shank3<tm1Yhj>/Shank3<tm1Yhj> PMID:21558424; Shank3<tm3.2Cmpl>/Shank3<tm3.2Cmpl> PMID:26559786; Shank3<tm3.2Cmpl>/Shank3<+> PMID:26559786
- Slc18a1 (solute carrier family 18 (vesicular monoamine), member 1): Slc18a1<tm1Dgen>/Slc18a1<tm1Dgen> PMID:23201251
- Slc18a3 (solute carrier family 18 (vesicular monoamine), member 3): Slc18a3<tm1Mca>/Slc18a3<+> PMID:16950158
- Slc6a1 (solute carrier family 6 (neurotransmitter transporter, GABA), member 1): Slc6a1<tm1Mlit>/Slc6a1<tm1Mlit> PMID:23922840
- Slc6a8 (solute carrier family 6 (neurotransmitter transporter, creatine), member 8): Slc6a8<tm1.2Lbar>/Y PMID:25485098; Slc6a8<tm1.2Lbar>/Y PMID:27466184
- Slc8a2 (solute carrier family 8 (sodium/calcium exchanger), member 2): Slc8a2<tm1(cre)Hssh>/Slc8a2<tm1(cre)Hssh> PMID:12818181
- Slc9a5 (solute carrier family 9 (sodium/hydrogen exchanger), member 5): Slc9a5<tm1Smoc>/Slc9a5<tm1Smoc> PMID:28981195
- Snap25 (synaptosomal-associated protein 25): Snap25<tm1Mcw>/Snap25<+> PMID:26300453
- Sorl1 (sortilin-related receptor, LDLR class A repeats-containing): Sorl1<tm1Tew>/Sorl1<tm1Tew> PMID:22986780
- Srcin1 (SRC kinase signaling inhibitor 1): Srcin1<tm1Fdc>/Srcin1<tm1Fdc> PMID:24453341
- Supt16 (SPT16, facilitates chromatin remodeling subunit): Supt16<em1Hguo>/Supt16<+> PMID:36226587
- Tardbp (TAR DNA binding protein): Tardbp<em1Rhbr>/Tardbp<em1Rhbr> PMID:29556029; Tardbp<em1Rhbr>/Tardbp<+> PMID:29556029
- Thra (thyroid hormone receptor alpha): Thra<tm3Ven>/Thra<+> PMID:16131613
- Tmprss9 (transmembrane protease, serine 9): Tmprss9<tm1.3Hzo>/Tmprss9<tm1.3Hzo> PMID:31943016
- Tnik (TRAF2 and NCK interacting kinase): Tnik<tm1Grnt>/Tnik<tm1Grnt> PMID:23035106
- Wasf1 (WASP family, member 1): Wasf1<tm1Jsco>/Wasf1<tm1Jsco> PMID:12578964

Further genes annotated to more specific terms (42):
Kcnn2, Brd7, Crebbp, Auts2, Pcdh9, Kl, Mecp2, Braf, Egr1, Atp1a3, Npy2r, Arc, Zbtb20, Ywhaz, Kansl1, Dipk1c, Kif17, Asns, Nos3, Foxo6, App, Atp6v1b2, Dtnbp1, Nat8l, Nqo2,
Rimkla, Ncor1, Jade2, Kcnh3, Adnp, Dcaf11, Cacnb3, Bex3, Slc17a7, Kif4, Tafa2, Ccdc88a, Sorbs2, Camk2a, Gnai1, Rgs14, Dcdc2a

Phenotype: abnormal object recognition memory
anomaly in the ability to recognize objects that the animal has previously encountered; recognition is measured by relative amount of time exploring objects, which should decrease upon subsequent or multiple presentations of the same object when presented with novel objects at the same time
Identifier: MP:0001458
Synonyms: object recognition memory abnormalities
Parent terms: is a abnormal learning/memory/conditioning
Child terms with annotated genes: abnormal short-term object recognition memory (11); abnormal long-term object recognition memory (41)
